Organism: Mus musculus
Source: Gene Ontology annotations
Aspect: molecular function
Evidence codes: IEA electronic annotation; ISO sequence orthology; ISS sequence or structural similarity

Genes annotated directly (1):
- Enpp3 (ectonucleotide pyrophosphatase/phosphodiesterase 3): enables, ISS; IEA; ISO

GO term: bis(5'-adenosyl)-pentaphosphatase activity
Catalysis of the reaction: P1-P6-bis(5'-adenosyl) pentaphosphate + H2O = AMP + adenosine 5'-tetraphosphate.
Identifier: GO:0034432
Synonyms: AP(5)A hydrolase activity; AP-5-A hydrolase activity; AP5A hydrolase activity; Ap5a pyrophosphohydrolase activity; diadenosine 5',5'''-P1,P6-pentaphosphate hydrolase activity
Parent terms: is a pyrophosphatase activity
